Organism: Homo sapiens
Source: miEAA, miRBase Seed family mature

microRNAs (1):
hsa-miR-3941

microRNA set: UACACAC
